# central nervous system cancer

Organism: Danio rerio
Source: Alliance of Genome Resources disease annotations
Further genes annotated only to more specific terms: 420
Evidence codes: IEA electronic annotation

A nervous system cancer that is located in the central nervous system.

Associated genes (12):
- her13 (hairy-related 13): implicated via orthology, IEA based on E(spl)m8-HLH (Dme), E(spl)mγ-HLH (Dme)
- her8.2 (hairy-related 8.2): implicated via orthology, IEA based on E(spl)m8-HLH (Dme), E(spl)mγ-HLH (Dme)
- her8a (hairy-related 8a): implicated via orthology, IEA based on E(spl)m8-HLH (Dme), E(spl)mγ-HLH (Dme)
- hes1 (hes family bHLH transcription factor 1): implicated via orthology, IEA based on dpn (Dme)
- hes2.1 (hes family bHLH transcription factor 2, tandem duplicate 1): implicated via orthology, IEA based on E(spl)m8-HLH (Dme)
- hes3 (hes family bHLH transcription factor 3): implicated via orthology, IEA based on E(spl)m8-HLH (Dme), E(spl)mγ-HLH (Dme)
- hes4 (hes family bHLH transcription factor 4): implicated via orthology, IEA based on dpn (Dme)
- notch1a (notch receptor 1a): implicated via orthology, IEA based on N (Dme)
- notch1b (notch receptor 1b): implicated via orthology, IEA based on N (Dme)
- notch3 (notch receptor 3): implicated via orthology, IEA based on N (Dme)
- xrcc1 (X-ray repair complementing 1): implicated via orthology, IEA based on XRCC1 (Hsa)
- xrcc3 (X-ray repair complementing 3): implicated via orthology, IEA based on XRCC3 (Hsa)

Identifier: DOID:3620
Synonyms: CNS neoplasm; malignant neoplasm of central nervous system; malignant tumor of CNS
Parent terms: is a nervous system cancer; is a Central Nervous System Neoplasms
Child terms with annotated genes: brain cancer (412); central nervous system sarcoma (1); cranial nerve malignant neoplasm (4); meningioma (29); central nervous system hematologic cancer (4)
